regulation of MHC class I biosynthetic process
Mus musculus, Gene Ontology annotations

Any process that modulates the frequency, rate or extent of the chemical reactions and pathways resulting in the formation of MHC class I.

Identifier: GO:0045343
Synonyms: regulation of major histocompatibility complex class I biosynthesis; regulation of major histocompatibility complex class I biosynthetic process; regulation of MHC class I anabolism; regulation of MHC class I biosynthesis; regulation of MHC class I formation; regulation of MHC class I synthesis
Parent terms: is a regulation of macromolecule biosynthetic process
Regulates: regulates MHC class I biosynthetic process
Child terms with annotated genes: negative regulation of MHC class I biosynthetic process (1); positive regulation of MHC class I biosynthetic process (5)
Aspect: biological process
Evidence codes: IDA direct assay

Genes annotated directly (1):
- Pml (promyelocytic leukemia): acts upstream of or within, IDA PMID:9845074

Further genes annotated to more specific terms (6):
- Nlrp12 (NLR family, pyrin domain containing 12)
- Nlrc5 (NLR family, CARD domain containing 5)
- Hsph1 (heat shock 105kDa/110kDa protein 1)
- Taf7 (TATA-box binding protein associated factor 7)
- Ciita (class II transactivator)
- Il33 (interleukin 33)
